Organism: Homo sapiens
Source: Harmonizome dataset Pathway Commons Protein-Protein Interactions
Set type: interacting protein
Association: protein-protein associations from low-throughput or high-throughput protein-protein interaction data
Measurement: association by data aggregation

Genes (14):
ADGRB2 CFD CRMP1 DTD2 DVL1 EPHB6 LUC7L2 MGST2 NRF1 PIP5K1C SOD2 TARBP2 TRAPPC11 UBC

Set: HDHD2
haloacid dehalogenase-like hydrolase domain containing 2.  (NCBI Entrez Gene Database, 84064)
Link: http://www.ncbi.nlm.nih.gov/gene/84064
